Organism: Candida tropicalis MYA-3404
Source: Gene Ontology annotations
Aspect: molecular function
Evidence codes: IEA electronic annotation

Genes annotated directly (1):
- THI20: enables, IEA

GO term: phosphomethylpyrimidine kinase activity
Catalysis of the reaction: ATP + 4-amino-2-methyl-5-phosphomethylpyrimidine = ADP + 4-amino-2-methyl-5-diphosphomethylpyrimidine.
Identifier: GO:0008972
Parent terms: is a kinase activity; is a phosphotransferase activity, phosphate group as acceptor
